# vesicle targeting, rough ER to cis-Golgi

Organism: Homo sapiens
Source: Harmonizome dataset GO Biological Process Annotations 2023
Set type: biological process
Association: gene-biological process associations from curated gene annotations
Measurement: association by literature curation

Genes (20):
PDCD6, PEF1, TRAPPC12, TRAPPC3, TRAPPC8, TMED10, TRAPPC1, TRAPPC2, TMED2, CUL3, TRAPPC2B, TRAPPC11, KLHL12, CSNK1D, PPP6C, TRAPPC4, PREB, TRAPPC5, TRAPPC2L, TRAPPC6A

Link: http://amigo.geneontology.org/amigo/term/GO_0048207
